Set: GOBP_NEGATIVE_REGULATION_OF_INTERLEUKIN_1_PRODUCTION
Species: Mus musculus
Database: MSigDB 2026.2.Mm, GO biological process
Description: negative regulation of interleukin-1 production
Exact source: GO:0032692

Members (46):
Nlrp3, Igf1, Gas6, Serpinb1b, Rad21, Ptger4, Cx3cl1, Errfi1, Nlrc3, Serpinb3c, Serpinb3b, Ffar4, Il1r2, Spag11a, Mefv, Gstp1, Tnfaip3, Gstp2, Ceacam1, Ghsr, Serpinb3d, Zc3h12a, Gdnf, Cx3cr1, Gstp3,
Siglech, Hdac3, Ffar1, Elf4, Acp5, Trem2, Git1, Pml, Apoa1, Nr1h4, Ghrl, Nlrp12, Chrna7, Gltpd2, Cptp, Serpinb1c, Arrb2, Ptger2, Aqp4, Serpinb3a, Serpinb1a
